TG(15:0/20:3n6/18:1(9Z))
Homo sapiens, Harmonizome dataset HMDB Metabolites of Enzymes

Link: http://www.hmdb.ca/metabolites/HMDB43491
Set type: metabolite
Association: protein-metabolite associations by manual literature curation
Measurement: association by literature curation

Genes (34):
- LIPE (lipase E, hormone sensitive type)
- LIPG (lipase G, endothelial type)
- PNLIPRP2 (pancreatic lipase related protein 2 (gene/pseudogene))
- APOA4 (apolipoprotein A4)
- LIPA (lipase A, lysosomal acid type)
- CPT2 (carnitine palmitoyltransferase 2)
- CES1 (carboxylesterase 1)
- LPL (lipoprotein lipase)
- PNPLA3 (patatin like domain 3, 1-acylglycerol-3-phosphate O-acyltransferase)
- PNPLA4 (patatin like domain 4, phospholipase and triacylglycerol lipase)
- CPT1B (carnitine palmitoyltransferase 1B)
- SLC27A1 (solute carrier family 27 member 1)
- DGAT2 (diacylglycerol O-acyltransferase 2)
- DGAT1 (diacylglycerol O-acyltransferase 1)
- APOC3 (apolipoprotein C3)
- PNLIPRP1 (pancreatic lipase related protein 1)
- MOGAT3 (monoacylglycerol O-acyltransferase 3)
- MOGAT2 (monoacylglycerol O-acyltransferase 2)
- CETP (cholesteryl ester transfer protein)
- PNLIP (pancreatic lipase)
- APOE (apolipoprotein E)
- MTTP (microsomal triglyceride transfer protein)
- CEL (carboxyl ester lipase)
- APOA1 (apolipoprotein A1)
- MGLL (monoglyceride lipase)
- LIPC (lipase C, hepatic type)
- P4HB (prolyl 4-hydroxylase subunit beta)
- APOA5 (apolipoprotein A5)
- PLB1 (phospholipase B1)
- CPT1A (carnitine palmitoyltransferase 1A)
- CD36 (CD36 molecule (CD36 blood group))
- LIPF (lipase F, gastric type)
- APOB (apolipoprotein B)
- MOGAT1 (monoacylglycerol O-acyltransferase 1)
